GO term: 2-methoxy-6-polyprenyl-1,4-benzoquinol methyltransferase activity
Species: Candida dubliniensis CD36
Database: Gene Ontology annotations
Description: Catalysis of the reaction: a 2-methoxy-6-all-trans-polyprenyl-1,4-benzoquinol + S-adenosyl-L-methionine = a 6-methoxy-3-methyl-2-all-trans-polyprenyl-1,4-benzoquinol + S-adenosyl-L-homocysteine + H+.
Identifier: GO:0008425
Synonyms: 2-polyprenyl-6-methoxy-1,4-benzoquinone methylase activity; 2-polyprenyl-6-methoxy-1,4-benzoquinone methyltransferase activity; coenzyme Q biosynthesis methyltransferase activity; coenzyme Q biosynthetic process methyltransferase activity
Parent terms: is a C-methyltransferase activity
Aspect: molecular function
Evidence codes: IEA electronic annotation

Genes annotated directly (1):
- COQ3 (hexaprenyldihydroxybenzoate methyltransferase): enables, IEA
